Compounds and their targets, Probes & Drugs
Organism: Homo sapiens

EBP921: FNTA (biochemical pActivity 9.0); FNTB (biochemical pActivity 9.0); PGGT1B (biochemical pActivity 8.1)
PD082504: FNTA (biochemical pActivity 9.02); FNTB (biochemical pActivity 9.02); PGGT1B (biochemical pActivity 5.75)
PD081101: FNTA (biochemical pActivity 9.04); FNTB (biochemical pActivity 9.04); PGGT1B (biochemical pActivity 6.4)
PD085413: FNTA (biochemical pActivity 9.06); FNTB (biochemical pActivity 9.06); PGGT1B (biochemical pActivity 6.07)
LB42708: FNTA (biochemical pActivity 9.1); FNTB (biochemical pActivity 9.1)
PD082404: FNTA (biochemical pActivity 9.12); FNTB (biochemical pActivity 9.12); PGGT1B (biochemical pActivity 5.39)
BMS-316810: FNTA (biochemical pActivity 9.15; cellular pActivity 7.89); FNTB (biochemical pActivity 9.15; cellular pActivity 7.89)
PD083819: FNTA (biochemical pActivity 9.2); FNTB (biochemical pActivity 9.2); PGGT1B (biochemical pActivity 6.91)
PD085401: FNTA (biochemical pActivity 9.21); FNTB (biochemical pActivity 9.21); PGGT1B (biochemical pActivity 6.31)
PD083948: FNTA (biochemical pActivity 9.26); FNTB (biochemical pActivity 9.26); PGGT1B (biochemical pActivity 6.82)
PD083587: FNTA (biochemical pActivity 9.74); FNTB (biochemical pActivity 9.74)
darlifarnib: FNTB (inhibitor; biochemical pActivity 8.31)
L-739750: FNTB (inhibitor; biochemical pActivity 8.74)
LB42908: FNTB (inhibitor; biochemical pActivity 8.84)
CHEMBL25889: FOLA (biochemical pActivity 4.46); THYA (biochemical pActivity 7.0); TYMS (biochemical pActivity 8.04; cellular pActivity 7.62)
ICX5609263: FOLA (biochemical pActivity 4.7)
PD119577: FOLA (biochemical pActivity 5.2); DFR1 (biochemical pActivity 4.83); DHFR (biochemical pActivity 4.71)
PD005406: FOLA (biochemical pActivity 5.37)
GNF-PF-607: FOLA (biochemical pActivity 5.55); DHFR (biochemical pActivity 4.64)
PD004429: FOLA (biochemical pActivity 5.58); DHFR (biochemical pActivity 5.44)
PD085150: FOLA (biochemical pActivity 5.58); DHFR (biochemical pActivity 6.34); TYMS (biochemical pActivity 8.15)
WAY-384734: FOLA (biochemical pActivity 5.75)
ADITEREN: FOLA (biochemical pActivity 6.09)
OSM-S-24: FOLA (biochemical pActivity 6.19)
TETROXOPRIM: FOLA (biochemical pActivity 6.26)
ADITOPRIM: FOLA (biochemical pActivity 6.45); DHFR (biochemical pActivity 4.15)
PD059430: FOLA (biochemical pActivity 6.46)
AF-353: FOLA (biochemical pActivity 7.48); P2RX2 (cellular pActivity 7.4); P2RX3 (cellular pActivity 7.4)
EDATREXATE: FOLA (biochemical pActivity 7.68); DHFR (biochemical pActivity 8.36; cellular pActivity 8.59)
GNF-PF-173: FOLA (biochemical pActivity 7.68); DHFR (biochemical pActivity 8.39; cellular pActivity 5.92)
(S)-ICLAPRIM: FOLA (biochemical pActivity 8.03)
METIOPRIM: FOLA (biochemical pActivity 8.07); DHFR (biochemical pActivity 4.29)
ICLAPRIM: FOLA (biochemical pActivity 8.15); DHFR (inhibitor; biochemical pActivity 6.11)
BRODIMOPRIM: FOLA (biochemical pActivity 8.18); DHFR (biochemical pActivity 6.18)
(R)-ICLAPRIM: FOLA (biochemical pActivity 8.28)
CO-TRIMOXAZOLE: FOLA (inhibitor; drug target)
PD006803: FOLB (biochemical pActivity 7.17)
DIHYDROFOLIC ACID: FOLC (biochemical pActivity 5.51); PDF (inhibitor)
Gallium Ga-68 gozetotide: FOLH1 (binding agent)
FLOTUFOLASTAT: FOLH1 (binding agent)
